# posterobasal nucleus, intermediate part

Organism: Mus musculus (genes given as human orthologs)
Source: Harmonizome dataset Allen Brain Atlas Adult Mouse Brain Tissue Gene Expression Profiles
Set type: tissue
Association: gene-tissue associations by differential expression of gene across tissues
Measurement: gene expression by in situ hybridization

High expression (434):
POLDIP3, ADRA2A, C5, CCDC78, AMHR2, HCRT, LGALS2, NR5A1, CSN2, NAPEPLD, PMCH, KRT34, KIF16B, FEZF1, LY96, TTLL8, N4BP1, CAMSAP1, OR56A3, TENT5A, ASCL2, NENF, MMRN1, ZBTB5, OS9,
LRRC72, MINDY4, PRRT4, CCL24, COL22A1, NKAIN2, TMX1, GPR50, QRFP, SEMA4F, ESYT3, NTPCR, ZNF519, SLC12A4, SLC1A4, SPTLC3, SULT2B1, MESD, RS1, ZNF112, PCYOX1, RPN2, KIFAP3, OR5AR1, ADAMTS1,
TACR3, RRM2B, IL27RA, ZMYM5, GAL, CLDN12, CDH4, GTF3C2, NR0B1, GRAMD1A, SAMSN1, PUSL1, LCN8, CTXN2, EFCAB9, TBPL2, ZP3, ATP8A1, GNAI2, C4orf33, RPL31, LOC728392, CPLANE1, ATOH1, TRO,
PIGL, ADGRG6, FAIM2, GALNS, CHRM5, BPI, HSPA13, GALR1, AHCY, NAGS, FBXO10, CLEC1B, ALK, EPO, PRMT1, UCP1, DARS2, REV3L, APOA5, PDIA6, RRP7A, TRHR, PHOSPHO2, RDH14, BMPER,
NUBPL, MARVELD3, COLEC11, BRD1, NGB, RIPK2, ATAD5, PITHD1, RCCD1, SSR1, PEG10, FRMPD2, SNAPC3, ZNF830, EEF1G, SPAG16, CMTR1, IDH1, FGFR3, FBXO17, ZFR, DPH2, PSMG1, DYNC2H1, IL36A,
TXNDC17, MCFD2, FAM161A, PRKD3, CUTC, DTNA, ECEL1, SELP, ASB4, CNPY3, SENP7, TMEM179, UCN3, EIF3H, MEMO1, NAA20, MAP3K19, PCSK1, COL4A4, ODAD4, PGRMC1, GASK1A, SLC37A1, MAK, SIGLECL1,
SLC16A3, KDELR2, AMY2B, GALNT2, MAP1S, NIPAL4, TAOK2, TMEM183A, SETDB2, SNAPC1, ATP13A4, RPL3L, ETS2, CRYBG2, AK2, FOXB1, CDHR2, GSTZ1, MBOAT7, ORMDL3, NNAT, GART, EXOSC7, WSB1, TIMP1,
COPG1, B4GALT4, TRIP6, ZAN, F2RL2, EPCAM, GPLD1, AAMP, TUBAL3, LARS2, RD3, FXYD6, BAG2, SWSAP1, ASL, PCTP, USP29, SEC61A2, DDX55, C10orf90, STK25, EPPIN-WFDC6, GUCD1, BCAM, GPR62,
SPATA24, SOX11, TMX4, KRT8, NIPAL3, ITIH3, RPS15, WFDC5, CPSF4, GTF2H2, EFNA2, DNAJB8, MAPK15, HAP1, ART5, PKD1L1, GPS1, PRPSAP2, GPR149, SSR4, RTL5, RFC5, GABRP, POU5F2, TYR,
ANKRD2, CDC7, MARCHF7, PLAGL1, DDOST, ERP29, PGAP1, RPL10, ALDH1A3, BRWD1, CGREF1, DPP7, RDH12, IL17F, TMED10, PODXL2, RNF25, YOD1, XPC, ZNF202, FHL1, ABRACL, ZCCHC18, EXOC7, ANAPC5,
SPON2, ACADSB, SLC24A1, CNR2, DES, COQ8B, TOMM20, UTP14C, NDUFAF8, CD8B, SART1, PPP1R14C, ZDHHC2, EHHADH, PAM, LGALS8, POLE3, PACC1, AURKC, VAT1, TRIM45, GRAP, WRNIP1, C9orf152, PXYLP1,
GSTP1, C1orf146, GET1, POLD4, OBI1, SDC2, PTP4A2, NFKB2, PSMB4, STARD3NL, TLR9, NIT2, DNTTIP1, ALDH3B1, ATXN7L3B, ARVCF, LYSET, CHAF1A, DAXX, DNAJC10, LONRF3, EIF4E3, RAB27B, DCLRE1B, TCF3,
RBM14, CHD1L, PCCA, LRRC36, TMEM150B, ADAM7, TTC12, CISH, LYPD6, ORMDL1, N4BP2L1, SARAF, COG2, CD99L2, ITGA10, TOP3A, STAG3, GPR171, RAB9B, UPP2, CACNA2D1, JAG1, RPS25, DNMT3L, NPY2R,
QPCTL, FAH, TMBIM6, ZCWPW1, CUL7, GPX3, GANAB, DAAM1, EBPL, SPINT2, LRRC45, ADGRG1, CLCA2, USP11, DEPTOR, SYCE1, LRIT2, BUB3, LIN28B, RPS26, ZMYM4, ACTBL2, SPCS2, BBS9, BCAP29,
NUP88, DLK1, MINAR2, NOPCHAP1, PKP3, SLC44A2, GPR101, RRS1, DONSON, B3GNT1, PAPOLB, ZFYVE27, TMEM87B, PEBP4, SAMHD1, OVGP1, RCN1, TDRD6, OTP, LY6H, MSH4, P3H3, PNMA3, NSG2, CCT7,
GRHL2, GTF2I, NUCB2, RING1, CNGA4, KMT5C, FRAT1, RPS3, ABCC9, RAB39B, ELF1, SND1, DICER1, OXT, PFDN5, MOV10, GPR35, ZNF25, CENPN, TBL3, SYCE3, LRRK2, ANKRD65, RABL2A, ZCCHC3,
LRRC58, SLC35F5, CYP2J2, TRA2B, ITIH1, MAGEL2, TBC1D10C, CRHR2, RAD51B, MOSMO, EIF3M, FSCN2, VTI1B, BLCAP, CCDC180, RAB2A, ZC2HC1B, MSRB2, OTX1, LRRC10, GPALPP1, FAIM, TNFRSF13C, KISS1R, DUSP19,
ATE1, SLC49A4, SPAG7, IRF8, MTTP, MRGPRE, ASPM, SFXN1, GAP43

Low expression (431):
GIMAP1-GIMAP5, LRP4, SCTR, OTC, ASB11, DGKZ, KCNK6, SUCNR1, GRAMD2A, CCNA1, TMEM42, OR2C1, DHX38, MAN1C1, HOXA6, GMPPB, POLL, PRKD2, DEPDC1B, PPARGC1B, GTSF1L, ISG20L2, PKD1L3, SLC5A6, PLGRKT,
HEATR3, LRRTM3, TGM4, DPPA2, PIGO, TAF5L, POLR2G, ZSCAN30, COPS9, SPRY3, KCNMB2, KRT35, OSM, NFATC4, SPPL2C, TBXA2R, TMED6, ZNF274, GPRC6A, KLF11, APOL2, INIP, CAPN1, ANKRD12, TMEM132C,
ZNF438, ABHD6, ZNF770, CENPO, SELENOI, EXOC2, PTCHD3, MYBPHL, SLC25A46, HOATZ, GPKOW, H3C8, SLC37A4, RAPGEF2, PALS2, TNS4, ACTR6, CNEP1R1, SCUBE3, PTCD3, PDCD1LG2, RAPGEF6, AHDC1, BZW2, EPHA2,
GXYLT2, CYP2U1, BDKRB2, GAPDH, KLF8, IL17A, CFL2, RASEF, IER5, TMED5, UNC50, SH2D4A, PIGC, NEDD1, LIAT1, IRF4, LRIG2, ZNF778, NUDT22, LRRC8B, IL31RA, STPG3, STK10, PCCB, ROBO4,
SNX17, ICE2, PTPRE, TP53INP2, TTC9, ITGA9, PKN3, PRADC1, C8B, MYSM1, MFRP, CLDN14, HIF1AN, CCDC169-SOHLH2, FGF5, TCF20, MAN2A1, USP35, GPBAR1, ARHGEF19, SLC38A9, ALOXE3, PRPS2, GPR18, LDLRAD3,
ZBTB45, ALG1, KIF9, PLEKHO2, AIFM1, POP7, RAB7A, SCUBE1, S100A3, FNDC4, NOD2, TAS2R38, RFT1, YAE1, VWA3B, SOAT1, RILP, GPRIN3, ZNF780B, ST3GAL6, RAB23, RAB33B, MTRF1L, BRCC3, EPHX4,
NDUFAF4, OCA2, OTOP1, TOMM40, SNAP23, SLC35C1, TXLNA, ZFP62, TMEM135, AK7, KCTD17, LRRIQ3, METTL4, ZKSCAN5, FXYD3, PEX26, CCDC174, SLC38A5, HOXD3, SNIP1, HOXD12, CPAP, KHDC4, TRIM6, HYAL2,
F2RL3, MYO5C, SFMBT2, SPNS3, DUSP12, PEDS1, C12orf42, CLEC16A, DTX4, KERA, LZTS2, SCMH1, PPIG, BTBD10, COL5A1, TWIST1, IFNGR2, SMOC2, RBAK, NFIB, LRCH4, C11orf86, FBXW7, PRRG2, FMO5,
MAGEB18, CCNE1, JMJD4, KRTAP15-1, PGGHG, VPS36, FAR2, TPCN1, FBXL14, RSPO4, NDST3, RTP2, COQ6, ERF, GPCPD1, IRAK4, ATAD2, EPC1, TMTC2, ZFAND1, AADACL4, UMODL1, SYDE1, ZAR1, RABEP1,
VGLL3, PAIP1, IKZF5, SNTB2, ZPLD1, IFT88, ADRA1D, ATG4C, ZNF212, MCHR1, POP5, SLC26A4, LSM14B, UBTD2, LGI2, FUT2, OR4D6, PLEKHD1, EQTN, TRADD, SMAD6, OR1L8, TRIM10, GARIN5B, KBTBD12,
KCNS2, NUDT5, CHIT1, REPS2, STRIP2, SPICE1, GNAL, KCND1, TTC23, STAB2, PEX10, TLCD3A, MTFP1, CD40LG, TRIM33, SORT1, MESP1, ADGRG3, CCNI, CACNB4, JMJD6, TOMM22, KCNV1, GLCCI1, RUMY1,
STYXL2, SRARP, GSAP, FABP6, KCNG1, TMEM154, FGD3, PURB, FCAMR, LOC101928991, GID4, PRKAG1, ACBD5, MLLT6, CCL3L3, FOXRED2, A4GNT, RAB44, NOX1, PGBD1, CDKL4, PATJ, BRSK2, MYF5, ADCY10,
SGMS2, UBE2G1, TRMT13, ABCA5, ANKLE1, NPLOC4, FAM171A2, HOXD8, RPS6KA3, RECQL, KIF1C, HES2, JAK1, UBE2D1, RHOBTB1, SCN1B, WRN, ZFP37, FUT9, DNM2, USF3, LOC100129520, PCDHGA4, KLHL38, MRO,
ARL14EP, ANKMY1, MAP1A, CCNY, MIX23, MLLT10, RNF4, COQ8A, IRAG2, KLHDC7A, C16orf46, NHSL1, PYGO2, DHDH, BAG5, RTN4RL2, CD207, CHCT1, PTPRS, MXD1, STAR, DHPS, SEMA3E, E2F8, CYP2R1,
CFAP299, CFAP53, TRIML1, JAGN1, ARL4D, AFAP1, DSCAM, MAP1LC3A, FBXL15, GNA13, HARBI1, RNF182, SUN2, GZMA, LBR, EDN1, ADGRA2, EGLN3, OR10W1, LTB, MROH9, ZKSCAN3, MGME1, CHST14, CLRN1,
NDUFV1, VSIG10, SCN3A, EGR2, CFLAR, OARD1, PCP2, MCU, STK39, CLEC4F, SPACA9, MYRFL, RAD52, CDCA5, PLEKHO1, TIGAR, SUPV3L1, LSR, BMP5, ARHGEF37, IFT46, TMEM230, FBXO24, AREL1, PRRT3,
TRIM42, GPSM3, C3, C19orf67, SPZ1, TIPRL, FUT1, NEK3, ZNF316, RNF19A, HECTD1, KRT82, NKPD1, KSR1, OR51D1, POLRMT, ERBIN, SKP2, AMBN, MROH6, PCGF3, KIF27, TBC1D9, H2BC18, MANEA,
MKNK2, TNFSF12, KCNU1, TRAK1, NETO2, CBLB
